Organism: Homo sapiens
Source: Enrichr library Rare Diseases AutoRIF ARCHS4 Predictions
Set type: genes associated with a disease
Resource: https://amp.pharm.mssm.edu/geneshot/

Genes (200):
ABCD1, ACSL1, ADA2, ADGRE2, ADORA2A, AMPD3, ANXA11, AOAH, AP5B1, APOBR, AQP9, ARAP1, ARHGAP31, ARHGEF11, ARHGEF2, ARRB2, BCL3, C1QA, C1QC, C3AR1, C5AR1, CAPG, CCR1, CCR5, CCRL2,
CD14, CD163, CD274, CD4, CD40, CD53, CD68, CEBPB, CH507-9B2.1, CHMP4B, CHST11, CREG1, CSF1R, CSK, CTSB, CTSD, CTSH, CTSS, CTSZ, CYBA, CYBB, CYTH1, CYTH4, DHX58, EFHD2,
EHBP1L1, EHD1, ELF4, ELL, EMILIN2, FCER1G, FCGRT, FERMT3, FGR, FLVCR2, FMNL1, FOSL2, FTL, FURIN, GAA, GAK, GBP2, GM2A, GMIP, GNAI2, GPR132, GPR84, GRAMD1A, GRINA, GRN,
HCK, HCLS1, HELZ2, HK3, HLA-A, HLA-B, ICAM1, IER3, IFI30, IFNGR2, IGF2R, IL10RA, IL1RN, IRF5, ISY1-RAB43, ITGAX, LACTB, LAMP1, LAPTM5, LCP1, LCP2, LGALS9, LILRB1, LILRB2, LILRB3,
LILRB4, LITAF, LRP10, LYN, MAN2B1, MAP2K3, MAPKAPK2, METRNL, MGAT1, MMP19, MOB3C, MSC, MVP, MYO1G, MYO9B, NADK, NCF2, NCKAP1L, NFKB1, NFKB2, NFKBIE, NINJ1, NOD2, NPL, NUCB1,
OGFR, OSCAR, PARP10, PARP12, PFKFB3, PIK3AP1, PIK3R5, PILRA, PIM3, PLAUR, PLEKHM2, PLEKHO1, PLEKHO2, PPM1M, PPP1R18, PRKCD, PSAP, PTPN1, PTPRJ, RAB35, RAB5C, RAB7B, RAPGEF1, RASSF5, RELB,
RHOG, RIN3, RNF19B, RPS6KA1, SBNO2, SECTM1, SH3BP1, SIGLEC1, SIGLEC9, SIRPA, SLAMF7, SLC15A3, SLC2A6, SLC43A2, SPHK1, SPI1, SQOR, SRC, STAB1, STAT5A, STAT6, STK40, STX11, STXBP2, TAP1,
TBC1D2B, TCIRG1, TGFB1, THEMIS2, TICAM1, TLN1, TLR2, TLR8, TMBIM1, TMEM127, TNFAIP2, TNFRSF14, TNFRSF1B, TNIP1, TOM1, TRAF1, TRIM25, TYMP, TYROBP, UNC93B1, VASP, VAV1, WDR81, ZC3H12A, ZNFX1

Set: Arginase deficiency
